# regulatory ncRNA-mediated gene silencing

Organism: Rattus norvegicus
Source: Gene Ontology annotations
Aspect: biological process
Further genes annotated only to more specific terms: 430
Evidence codes: IBA biological aspect of ancestor; IEA electronic annotation; ISO sequence orthology; ISS sequence or structural similarity

A process in which an regulatory non-coding RNA molecule reduces expression of target genes. This can occur pre-transcriptionally by assembly of heterochromatin and prevention of transcription or co- or post-transcriptionally by targeting RNAs for degradation or by interfering with splicing or translation. This process starts once the inhibitory RNA molecule has been transcribed, and includes processing of the RNA such as cleavage, modifications, transport from the nucleus to the cytoplasm, loading onto the RISC complex, and the effect on transcription or translation.

Genes annotated directly (11):
- Ago2 (argonaute RISC catalytic component 2): involved in, IEA; ISS; ISO
- Ago3 (argonaute RISC catalytic component 3): involved in, IEA
- Exd1 (exonuclease 3'-5' domain containing 1): involved in, IEA; ISO
- Fkbp6 (FKBP prolyl isomerase family member 6): involved in, ISS; ISO
- Pabpc1 (poly(A) binding protein, cytoplasmic 1): involved in, ISS; IEA; ISO
- Piwil1 (piwi-like RNA-mediated gene silencing 1): involved in, IBA
- Piwil2 (piwi-like RNA-mediated gene silencing 2): involved in, IBA; ISO
- Piwil4 (piwi-like RNA-mediated gene silencing 4): involved in, IBA
- Snd1 (staphylococcal nuclease and tudor domain containing 1): involved in, IEA
- Tnrc6b (trinucleotide repeat containing adaptor 6B): involved in, IEA; ISO
- Trim71 (tripartite motif containing 71): involved in, IEA

Genes annotated directly: involved in, ISO (6):
Cnot7, Mael, Mir181c, Mir9-1, Mir9-2, Mir9-3

Identifier: GO:0031047
Synonyms: RNA-dependent gene silencing
Parent terms: is a negative regulation of gene expression
Child terms with annotated genes: regulatory ncRNA-mediated heterochromatin formation (26); regulatory ncRNA-mediated post-transcriptional gene silencing (384); regulatory ncRNA processing (55); RISC complex assembly (12)
